Compound: WAY-309574
Species: Homo sapiens
Database: Probes & Drugs

Targets (4):
- AMPC: biochemical pActivity 4.9
- LMNA (lamin A/C): biochemical pActivity 4.45
- P2RY6 (pyrimidinergic receptor P2Y6): cellular pActivity 7.46
- RORC (RAR related orphan receptor C): biochemical pActivity 5.25
